cell-substrate junction
Rattus norvegicus, Gene Ontology annotations

A cell junction that forms a connection between a cell and the extracellular matrix.

Identifier: GO:0030055
Synonyms: cell-matrix junction
Parent terms: is a anchoring junction
Child terms with annotated genes: focal adhesion (178); muscle tendon junction (6); hemidesmosome (10)
Aspect: cellular component
Evidence codes: IBA biological aspect of ancestor; IDA direct assay; IEA electronic annotation; ISO sequence orthology; ISS sequence or structural similarity

Genes annotated directly (5):
- Dmd (dystrophin): located in, IEA; ISO
- Nexn (nexilin (F actin binding protein)): located in, IDA PMID:9832551
- Pgm5 (phosphoglucomutase 5): is active in, IBA | located in, ISO
- Sorbs1 (sorbin and SH3 domain containing 1): located in, ISS; ISO
- Tns1 (tensin 1): located in, ISO

Further genes annotated to more specific terms (186):
AABR07031491.2 Actb Actg1 Actg1l1 Actn1 Actn2 Actn3 Actn4 Actr3 Adam17 Adgrb1 Aif1l Ajuba Alox15b Ambra1 Arhgap24 Arhgap26 Arhgef7 Arpc2 Asap3 Atat1 Avil Bcar1 Bcar3 Bloc1s6
Capn2 Cass4 Cav1 Cav2 Cav3 Cbl Cfl1 Cib2 Clasp1 Clasp2 Col17a1 Coro2b Cpne3 Cttn Cyba Dag1 Dctn4 Dixdc1 Dlc1 Dst Efna1 Enah ENSRNOG00000067941 Epb41l5 Epha2
Eppk1 Erbin Evl Ezr Fam107a Fblim1 Fermt1 Fermt2 Fes Fhl2 Flii Flnb Flrt1 Flrt2 Flrt3 Focad Gak Git1 Grb7 Gsn Hck Hmcn1 Hnrnpl Ilk Iqgap1
Itga1 Itga11 Itga2 Itga2b Itga5 Itga6 Itga7 Itga8 Itgav Itgb1 Itgb2 Itgb3 Itgb4 Itgb5 Itgb6 Itgb7 Itgb8 Itgbl1 Keap1 Lama3 Lasp1 Lcp1 Lima1 Limd1 Limk1
Lims1 Lims2 Lpp Lpxn Lrp1 Map2k1 Map2k2 Map4k4 Mapk1 Mapk3 Mapre1 Mapre2 Misp Msn Mtss2 Myh9 Nedd9 Neurl2 Nlk Nox4 Nphs1 Nrap Nrp1 Oprm1 Pak1
Palld Parva Parvb Parvg Pdlim2 Pdlim7 Pdpk1 Peak1 Phldb2 Pik3r2 Pip5k1c Plec Ppfia1 Prag1 Prune1 Ptk2 Ptk2b Ptpn11 Ptpra Ptprc Pxn Rdx Rhou Rsu1 Sdc4
Sdcbp Sh3kbp1 Shc1 Slc6a4 Slc9a5 Smpx Sorbs2 Sorbs3 Src Svil Syne2 Synpo2 Tek Tes Tesl Tesl1 Tesl2 Tgfb1i1 Thsd1 Tln1 Tln2 Tns2 Tns3 Tns4 Trip6
Trpv4 Vasp Vcl Wasf1 Wdr72 Xirp1 Xirp2 Zfp185 Zfp384 Zfyve21 Zyx
